# leiomyomatosis

Organism: Homo sapiens
Source: Harmonizome dataset GeneRIF Biological Term Annotations
Set type: biological term
Association: gene-biological term associations from literature-supported statements describing functions of genes
Measurement: association by literature curation

Genes (7):
SRF, COL4A6, FH, OPN3, COL4A5, AMH, PGR
